T helper 1(Th1) cell, Breast, Breast Cancer
Homo sapiens, CellMarker 2.0

Cell Ontology: CL:0000545
Papers: A single-cell map of intratumoral changes during anti-PD1 treatment of patients with breast cancer. Nature medicine 2021 (PMID 33958794)
Tissue: Breast
Condition: Breast Cancer

Marker genes (1):
- ZEB2 (zinc finger E-box binding homeobox 2): experiment (PMID 33958794)
